Organism: Xenopus tropicalis
Source: Gene Ontology annotations
Aspect: molecular function
Evidence codes: IEA electronic annotation

Genes annotated directly (2):
- inpp5b (inositol polyphosphate-5-phosphatase B): enables, IEA
- ocrl (oculocerebrorenal syndrome of Lowe): enables, IEA

Further genes annotated to more specific terms (20):
- inpp1 (inositol polyphosphate-1-phosphatase)
- LOC116409534 (phosphatidylinositol polyphosphate 5-phosphatase type IV-like)
- inpp5a (inositol polyphosphate-5-phosphatase A)
- LOC101734627 (phosphatidylinositol polyphosphate 5-phosphatase type IV-like)
- pten (phosphatase and tensin homolog)
- LOC101734556 (phosphatidylinositol polyphosphate 5-phosphatase type IV-like)
- synj1 (synaptojanin 1)
- inppl1a (inositol polyphosphate phosphatase-like 1a)
- LOC101731958 (phosphatidylinositol polyphosphate 5-phosphatase type IV-like)
- impa1 (inositol(myo)-1(or 4)-monophosphatase 1)
- inppl1b (inositol polyphosphate phosphatase-like 1B)
- inpp5j (inositol polyphosphate-5-phosphatase J)
- LOC101735025 (phosphatidylinositol polyphosphate 5-phosphatase type IV-like)
- inpp5k (inositol polyphosphate-5-phosphatase K)
- inpp5a.2 (inositol polyphosphate-5-phosphatase, 40kDa, gene 2)
- impa2 (inositol(myo)-1(or 4)-monophosphatase 2)
- bpnt2 (3'(2'), 5'-bisphosphate nucleotidase 2)
- bpnt1 (3'(2'), 5'-bisphosphate nucleotidase 1)
- inpp5e (inositol polyphosphate-5-phosphatase E)
- synj2 (synaptojanin 2)

GO term: inositol phosphate phosphatase activity
Catalysis of the reaction: inositol phosphate(n) + H2O = inositol phosphate(n-1) + phosphate. This reaction is the removal of a phosphate group from an inositol phosphate.
Identifier: GO:0052745
Parent terms: is a phosphatase activity
Child terms with annotated genes: inositol bisphosphate phosphatase activity (3); inositol trisphosphate phosphatase activity (16); inositol tetrakisphosphate phosphatase activity (1); inositol monophosphate phosphatase activity (3)
